# normal growth during cellular response to salt stress

Organism: Schizosaccharomyces pombe
Source: PomBase single-locus phenotype annotations

A cell population growth phenotype in which vegetative cells grow normally (i.e. indistinguishably from wild type) during a cellular response to salt stress.

Genes whose perturbation gives this phenotype (31):
- atf21 (Atf-CREB family transcription factor Atf21): atf21delta (deletion, cell growth assay) PMID:8824587
- cmk2 (MAPK-activated protein kinase Cmk2): cmk2delta (deletion, cell growth assay) PMID:11886858
- cpc2 (40S ribosomal protein RACK1): cpc2delta (deletion, cell growth assay) PMID:19625445
- cta3 (P-type calcium transport ATPase Cta3): cta3delta (deletion, cell growth assay) PMID:12221110
- ecl1 (extender of chronological lifespan protein Ecl1): ecl1delta (deletion, cell growth assay) PMID:18422613
- gad8 (serine/threonine protein kinase (AGC family) Gad8): gad8-S546A (amino_acid_mutation, Not assayed or wild type, cell growth assay) PMID:24247430
- gcn5 (SAGA complex histone acetyltransferase catalytic subunit Gcn5): gcn5delta (deletion, cell growth assay) PMID:22992726
- hsf1 (DNA-binding transcription factor Hsf1): hsf1delta411-504 (partial_amino_acid_deletion, Not assayed or wild type, cell growth assay) PMID:10071222; hsf1delta505-609 (partial_amino_acid_deletion, Not assayed or wild type, cell growth assay) PMID:10071222
- ish1 (nuclear envelope Ish domain protein Ish1): ish1delta (deletion, cell growth assay) PMID:11751918
- lsk1 (P-TEFb-associated cyclin-dependent protein kinase Lsk1): lsk1delta (deletion, cell growth assay) PMID:20605454
- mid2 (septin ring organizing protein): mid2delta (deletion, cell growth assay) PMID:12654901
- myp2 (Myo3-like myosin II heavy chain myp2): myp2::his7 (disruption, Null, cell growth assay) PMID:9398685
- ncs1 (calcium-binding protein): ncs1delta (deletion, cell growth assay) PMID:14722091
- nhe1 (plasma membrane/prospore membrane sodium ion/proton antiporter Nhe1/Sod2): nhe1-D298N (amino_acid_mutation, Not assayed or wild type, cell growth assay) PMID:19171118; nhe1-I137A (amino_acid_mutation, Not assayed or wild type, cell growth assay) PMID:23836910; nhe1-L148A (amino_acid_mutation, Not assayed or wild type, cell growth assay) PMID:23836910; 19 more
- oxs1 (oxidative stress transcription coactivator/ribosome recycling protein Oxs1): oxs1+ (wild_type, Overexpression, cell growth assay) PMID:27664222
- par1 (serine/threonine protein phosphatase PP2A regulatory subunit B-56 Par1): par1delta (deletion, cell growth assay) PMID:10757751
- par2 (serine/threonine protein phosphatase PP2A regulatory subunit B-56 Par2): par2delta (deletion, cell growth assay) PMID:10757751
- pck2 (protein kinase C Pck2): pck2delta (deletion, cell growth assay) PMID:20624220; pck2delta (deletion, cell growth assay) PMID:8943330
- pmk1 (MAP kinase Pmk1): pmk1delta (deletion, cell growth assay) PMID:8943330
- pmp3 (plasma membrane proteolipid Pmp3): pmp3delta (deletion, cell growth assay) PMID:16603158
- rpb1 (DNA-directed RNA polymerase II subunit Rpb1): rpb1-CTD-S2A (amino_acid_mutation, Not assayed or wild type, cell growth assay) PMID:20605454
- SPOM_SPAC9.02C (polyamine N-acetyltransferase): SPAC9.02cdelta (deletion, cell growth assay) PMID:27188733
- SPOM_SPBC409.08 (spermine family transporter): SPBC409.08delta (deletion, cell growth assay) PMID:27188733
- srk1 (MAPK-activated protein kinase Srk1): srk1-T463D (amino_acid_mutation, Not assayed or wild type, cell growth assay) PMID:18272791
- tfx1 (translin family protein): tfx1delta (deletion, cell growth assay) PMID:18062930
- tol1 (3'(2'),5'-bisphosphate nucleotidase/inositol-1,4-bisphosphate 1-phosphatase): tol1+ (wild_type, Overexpression, cell growth assay) PMID:10850973
- tor1 (TORC2 serine/threonine protein kinase Tor1): tor1-T1972D (amino_acid_mutation, Not assayed or wild type, cell growth assay) PMID:24247430
- tps1 (alpha,alpha-trehalose-phosphate synthase (UDP-forming)): tps1delta (deletion, cell growth assay) PMID:9495778
- tsn1 (translin): tsn1delta (deletion, cell growth assay) PMID:18062930
- tup11 (transcriptional corepressor Tup11): tup11delta (deletion, cell growth assay) PMID:12221110
- tup12 (transcriptional corepressor Tup12): tup12delta (deletion, cell growth assay) PMID:12221110

Further genes annotated to more specific terms (1):
sty1

Identifier: FYPO:0001037
Synonyms: normal cell population growth during cellular response to ionic osmotic stress; normal cell population growth during cellular response to salt stress; normal vegetative cell population growth during cellular response to salt stress
Parent terms: is a normal growth during cellular response to osmotic stress
Child terms with annotated genes: normal growth on tacrolimus during salt stress (1)
